pulmonary eosinophilia
Drosophila melanogaster, Alliance of Genome Resources disease annotations

A hypereosinophilic syndrome characterized by the accumulation of eosinophils in the lungs.

Identifier: DOID:9498
Synonyms: eosinophilic pneumonia; pulmonary eosinophilias; simple pulmonary eosinophilia; tropical eosinophilic pneumonia
Parent terms: is a lung disease; is a hypereosinophilic syndrome
Evidence codes: IEA electronic annotation

Associated genes (1):
- Meltrin (meltrin): marker via orthology, IEA based on ADAM8 (Hsa)
